Phenotype: Pheochromocytoma
Species: Homo sapiens
Database: Human Phenotype Ontology gene annotations
Description: Pheochromocytomas (also known as chromaffin tumors) produce, store, and secrete catecholamines. Pheochromocytomas usually originate from the adrenal medulla but may also develop from chromaffin cells in or about sympathetic ganglia. A common symptom of pheochromocytoma is hypertension owing to release of catecholamines.
Identifier: HP:0002666
Synonyms: Chromaffin tumors; Chromaffin tumours
Parent terms: is a Neuroendocrine neoplasm
Child terms with annotated genes: Extraadrenal pheochromocytoma (17); Adrenal pheochromocytoma (18)

Genes with this phenotype in their diseases (19):
- VHL (von Hippel-Lindau tumor suppressor): pheochromocytoma (OMIM:171300); von Hippel-Lindau disease (OMIM:193300)
- CDKN1B (cyclin dependent kinase inhibitor 1B): Multiple endocrine neoplasia type 1 (ORPHA:652, very rare)
- KIF1B (kinesin family member 1B): pheochromocytoma (OMIM:171300)
- IFNG (interferon gamma): Tuberous sclerosis complex (ORPHA:805, very rare)
- SDHA (succinate dehydrogenase complex flavoprotein subunit A): Carney triad (ORPHA:139411, very frequent)
- NF1 (neurofibromin 1): neurofibromatosis type 1 (OMIM:162200, 3/3); 17q11 microdeletion syndrome (ORPHA:97685, very rare)
- RET (ret proto-oncogene): multiple endocrine neoplasia type 2B (OMIM:162300); multiple endocrine neoplasia type 2A (OMIM:171400, 67/189); pheochromocytoma (OMIM:171300)
- PRKAR1A (protein kinase cAMP-dependent type I regulatory subunit alpha): Carney complex, type 1 (OMIM:160980)
- DLST (dihydrolipoamide S-succinyltransferase): pheochromocytoma/paraganglioma syndrome 7 (OMIM:618475, 3/8)
- HRAS (HRas proto-oncogene, GTPase): Phakomatosis pigmentokeratotica (ORPHA:2874, very rare)
- CDKN2B (cyclin dependent kinase inhibitor 2B): Multiple endocrine neoplasia type 1 (ORPHA:652, very rare)
- SDHB (succinate dehydrogenase complex iron sulfur subunit B): Carney triad (ORPHA:139411, very frequent)
- TSC1 (TSC complex subunit 1): Tuberous sclerosis complex (ORPHA:805, very rare)
- MAX (MYC associated transcriptional regulator X): pheochromocytoma (OMIM:171300)
- MEN1 (menin 1): Multiple endocrine neoplasia type 1 (ORPHA:652, very rare)
- TMEM127 (transmembrane protein 127): pheochromocytoma (OMIM:171300)
- CCND1 (cyclin D1): von Hippel-Lindau disease (OMIM:193300)
- SDHC (succinate dehydrogenase complex subunit C): Carney triad (ORPHA:139411, very frequent)
- TSC2 (TSC complex subunit 2): Tuberous sclerosis complex (ORPHA:805, very rare)

Further genes annotated to more specific terms (7):
- SDHD (succinate dehydrogenase complex subunit D)
- EPAS1 (endothelial PAS domain protein 1)
- DNMT3A (DNA methyltransferase 3 alpha)
- SDHAF2 (succinate dehydrogenase complex assembly factor 2)
- MDH2 (malate dehydrogenase 2)
- SLC25A11 (solute carrier family 25 member 11)
- FH (fumarate hydratase)
